regulation of cell morphogenesis (GO:0022604)
Rattus norvegicus, miEAA, GO Annotations indirect mature

microRNAs (2):
rno-miR-290, rno-miR-124-3p
